Organism: Homo sapiens
Source: miEAA, NPInter mature

microRNAs (41):
hsa-miR-1245a, hsa-miR-130a-3p, hsa-miR-130b-3p, hsa-miR-138-2-3p, hsa-miR-148a-3p, hsa-miR-148b-3p, hsa-miR-149-3p, hsa-miR-152-3p, hsa-miR-1825, hsa-miR-186-3p, hsa-miR-200c-3p, hsa-miR-205-3p, hsa-miR-217-5p, hsa-miR-301a-3p, hsa-miR-301b-3p, hsa-miR-30a-3p, hsa-miR-30d-3p, hsa-miR-30e-3p, hsa-miR-3163, hsa-miR-3182, hsa-miR-320c, hsa-miR-34a-3p, hsa-miR-374b-3p, hsa-miR-411-3p, hsa-miR-4276,
hsa-miR-4295, hsa-miR-4307, hsa-miR-431-3p, hsa-miR-452-3p, hsa-miR-454-3p, hsa-miR-491-3p, hsa-miR-510-5p, hsa-miR-511-5p, hsa-miR-519a-3p, hsa-miR-519b-3p, hsa-miR-519c-3p, hsa-miR-550a-3p, hsa-miR-551b-3p, hsa-miR-561-3p, hsa-miR-873-5p, hsa-miR-922

microRNA set: ITSN2
